# pyruvate catabolic process

Organism: Drosophila melanogaster
Source: Gene Ontology annotations
Aspect: biological process
Evidence codes: IDA direct assay; ISS sequence or structural similarity

The chemical reactions and pathways resulting in the breakdown of pyruvate, 2-oxopropanoate.

Genes annotated directly (2):
- CG13334 (uncharacterized protein): involved in, ISS
- Ldh (Lactate dehydrogenase): involved in, IDA PMID:6819859

Identifier: GO:0042867
Synonyms: pyruvate breakdown; pyruvate catabolism; pyruvate degradation
Parent terms: is a pyruvate metabolic process; is a monocarboxylic acid catabolic process
Child terms with annotated genes: pyruvate fermentation (2)
